Gene set: NCI-H2023
Species: Homo sapiens
Database: Harmonizome dataset COSMIC Cell Line Gene CNV Profiles
Description: disease: adenocarcinoma; non-small cell lung cancer (lung primary) (Cell Line Ontology, CLO_0008039)
Set type: cell line
Association: gene-cell line associations by copy number variation of gene across cell lines
Measurement: copy number variation by microarray

High copy number (89):
- SLC25A2 (solute carrier family 25 member 2)
- PCDHGB3 (protocadherin gamma subfamily B, 3)
- SPRY4 (sprouty RTK signaling antagonist 4)
- ARSI (arylsulfatase family member I)
- LOC100505658
- PCDHGA12 (protocadherin gamma subfamily A, 12)
- PCDHGA11 (protocadherin gamma subfamily A, 11)
- ATOX1 (antioxidant 1 copper chaperone)
- PCDH1 (protocadherin 1)
- GLRA1 (glycine receptor alpha 1)
- NDFIP1 (Nedd4 family interacting protein 1)
- PDGFRB (platelet derived growth factor receptor beta)
- RPRM (reprimo, TP53 dependent G2 arrest mediator homolog)
- TAF7 (TATA-box binding protein associated factor 7)
- PCDHGB4 (protocadherin gamma subfamily B, 4)
- PPARGC1B (PPARG coactivator 1 beta)
- SLC26A2 (solute carrier family 26 member 2)
- SLC6A7 (solute carrier family 6 member 7)
- PCDHGC5 (protocadherin gamma subfamily C, 5)
- PCDHGC4 (protocadherin gamma subfamily C, 4)
- PCDHGC3 (protocadherin gamma subfamily C, 3)
- GNPDA1 (glucosamine-6-phosphate deaminase 1)
- MIR5197 (microRNA 5197)
- PCDHGA9 (protocadherin gamma subfamily A, 9)
- CDX1 (caudal type homeobox 1)
- PCDHGA10 (protocadherin gamma subfamily A, 10)
- RNF14 (ring finger protein 14)
- ARAP3 (ArfGAP with RhoGAP domain, ankyrin repeat and PH domain 3)
- RELL2 (RELT like 2)
- PDE6A (phosphodiesterase 6A)
- NR3C1 (nuclear receptor subfamily 3 group C member 1)
- HMGXB3 (HMG-box containing 3)
- PCDHGB5 (protocadherin gamma subfamily B, 5)
- PCDHGB6 (protocadherin gamma subfamily B, 6)
- CAMK2A (calcium/calmodulin dependent protein kinase II alpha)
- DELE1 (DAP3 binding cell death enhancer 1)
- DIAPH1 (diaphanous related formin 1)
- PCDHGA5 (protocadherin gamma subfamily A, 5)
- PCDHGA4 (protocadherin gamma subfamily A, 4)
- PCDHGA7 (protocadherin gamma subfamily A, 7)
- PCDHGA1 (protocadherin gamma subfamily A, 1)
- PCDHGA3 (protocadherin gamma subfamily A, 3)
- PCDHGA2 (protocadherin gamma subfamily A, 2)
- PCDHGA8 (protocadherin gamma subfamily A, 8)
- PCDH12 (protocadherin 12)
- ARHGAP26-AS1 (ARHGAP26 antisense RNA 1)
- ARHGEF37 (Rho guanine nucleotide exchange factor 37)
- FGF1 (fibroblast growth factor 1)
- FCHSD1 (FCH and double SH3 domains 1)
- LOC100652758 (uncharacterized LOC100652758)
- LOC729080
- PCDHGA6 (protocadherin gamma subfamily A, 6)
- HDAC3 (histone deacetylase 3)
- CSF1R (colony stimulating factor 1 receptor)
- TIGD6 (tigger transposable element derived 6)
- ARHGAP26 (Rho GTPase activating protein 26)
- PCDHGB8P (protocadherin gamma subfamily B, 8 pseudogene)
- PCDHGB2 (protocadherin gamma subfamily B, 2)
- PCDHGB7 (protocadherin gamma subfamily B, 7)
- PCDHGB1 (protocadherin gamma subfamily B, 1)
- CARMN (cardiac mesoderm enhancer-associated non-coding RNA)
- MIR143 (microRNA 143)
- GZMK (granzyme K)
- GZMA (granzyme A)
- ESM1 (endothelial cell specific molecule 1)
- MIR449B (microRNA 449b)
- MIR449A (microRNA 449a)
- GPX8 (glutathione peroxidase 8 (putative))
- ACTBL2 (actin beta like 2)
- MIR449C (microRNA 449c)
- CDC20B (cell division cycle 20B)
- PRELID2 (PRELI domain containing 2)
- GRXCR2 (glutaredoxin and cysteine rich domain containing 2)
- LARS1 (leucyl-tRNA synthetase 1)
- PLAC8L1 (PLAC8 like 1)
- SH3RF2 (SH3 domain containing ring finger 2)
- NR4A2 (nuclear receptor subfamily 4 group A member 2)
- GALNT5 (polypeptide N-acetylgalactosaminyltransferase 5)
- G3BP1 (G3BP stress granule assembly factor 1)
- ERMN (ermin)
- GALNT13 (polypeptide N-acetylgalactosaminyltransferase 13)
- LOC100144595
- CSNK1A1 (casein kinase 1 alpha 1)
- ACVR1C (activin A receptor type 1C)
- CYTIP (cytohesin 1 interacting protein)
- GPD2 (glycerol-3-phosphate dehydrogenase 2)
- GPBP1 (GC-rich promoter binding protein 1)
- ACVR1 (activin A receptor type 1)
- KCNJ3 (potassium inwardly rectifying channel subfamily J member 3)

Low copy number (2):
- GRID2 (glutamate ionotropic receptor delta type subunit 2)
- BTNL3 (butyrophilin like 3)
